Relations of Homo sapiens ASAH2 in MSigDB transcription factor motif sets, through Pathway Commons

ASAH2 has its expression controlled by CEBPA; CEBPB; HNF4A; HSF1.